ZBTB6 (zinc finger and BTB domain containing 6)
Homo sapiens, ChEA3 tissue library, endocrine glands

Content: genes co-expressed with the factor in samples of this tissue

Co-expressed genes (300):
ZNF281 RBM27 TMPRSS15 PTBP3 NEMP1 RBM12 RP11-529K1.3 FERP1 CLTC LRRC8E ZNF670 KPNA4 CCNT1 GNG12 CKS1BP3 NUFIP2 RP11-544O24.2 MAPK6 PTAR1 URB2 HNRNPA1P49 ENTPD7 HNRNPK ETF1 SRFBP1
RP11-575G13.2 GAS2L3 RP11-123N4.4 CLIC4 RLIM AGFG1 CELF1 HMGB1P14 TATDN1P1 MED1 CLDND1 RP11-393I2.2 UBA6 MFAP3 OCLM ARL8B SET RP11-156P1.2 AC092641.2 ADAM17 NOC3L ARCN1 UBE2W BLZF1 ZNF800
UHMK1 HEXB RP3-468K18.6 SENP1 TRPC4 COX6A1P2 HEATR1 GEM RBM15 ATP6V1B2 PLEKHF2 CDC25C RP11-529H22.1 RP4-814D15.1 ABCE1 NUP58 LCORL DMRTA1 TAS2R18P CBX5P1 PANK3 ARL5B TRIM37 SLK ELL
PAICSP1 ADNP2 ZNF146 LIN54 ZNF654 B3GNT5 H2BP1 RPRD1B WDR36 QSOX2 AC011290.5 CHD1 SLC35F2 TTI1 OSBPL8 VMA21 RAD23B MMP16 C4orf46 TEX10 M6PR MTND4P15 HNRNPA1P68 ATP11B FOXN2
RLF UBQLN1 ZNF35 DDX20 RP11-30L15.4 TNPO1 CTBP2P8 NFIL3 RP11-201O14.1 LIN7C FEM1C MAK16 POLR3D NUP153 PI4K2A RP11-212D19.4 GCNT7 RBM48P1 ZBTB11 RP11-18B3.2 RP11-673D15.9 PLEKHA8 SWT1 RASAL2 ZSWIM6
ZNF473 MOB1A FBXO28 LRP12 CBL ZC3H11A TOR1B AK4 ZMYND19P1 MTPN SEMA3C SLC35A2 ZNF322P1 TAF5 SCYL2 CDCA4 RAD17P2 GNA13 ZNF805 RP11-225N10.3 ZSCAN20 TAF4B RALGAPA1P1 KCTD4 RP11-397P13.6
DYRK3 AC007279.2 CCNT2 MAPK6P3 ZSWIM4 RP11-392O18.2 ZNF695 YES1 SHOX2 KIRREL1 HS3ST3A1 HRH1 HIF1A SRP72P2 ZNF697 GPR176 RP1-224A6.8 RP11-192M23.1 H2BC17 MYSM1 UBE2E1 CTD-2269E23.2 ZBTB34 PPP1R15B UFM1
RP11-463D19.2 ACSL4 LARP1B ERBIN SQSTM1 RNF175 MTND4P32 AP004290.1 SNAPC1 ZBTB26 RB1CC1 MID1 TXLNG SLC3A2 FRMD6 FERMT2 BRAP RCOR1 MTND5P26 PVR RFK RP11-45M22.4 PWWP2A CH17-39B16.2 SLC9A6
RAD18 HASPIN RP11-406H23.5 MAGEA3 H1-4 EIF5A2 ATAD2 SPRTN LPIN2 VPS18 VEZF1 PPP1R12A SPTLC1P1 RP11-767N6.2 GLIPR1 GAD2 ATF6 RPL41P2 TAS2R20 SIRT1 AL365181.1 ZBTB33 YBX1 IQCJ-SCHIP1 PRNP
FANCB BTBD1 CDC42 ELK1 TPBG UTP20 RP11-114M5.1 MEX3C LAMP2 SH2D5 COQ10BP2 EPHA5 SLC4A7 H2AC16 ANKRD50 NRAS TOPORS RP11-235P11.1 BAZ1A RAB8B CRYZP1 TCF24 ZNF292 DNAJC25-GNG10 H2BC4
RP11-75A9.3 LTN1 CUL2 TYRO3P DUTP2 DEPDC1 NXT2 KLHL11 RPS6KA3 DESI2 DDX21 GOLT1B SEC24A H3C3 ZBED6 MMGT1 RP3-522J7.5 RP11-101O6.2 TRMT61A CTD-2540L5.9 H2AC15 TAS2R50 HBS1L DDX6 RPL21P121
RP11-59K5.1 DOHH ZBTB10 FBXO32 RNGTT NCAPG2 MAD2L2 SEC61A2 DTL UHRF2 CPEB2 ZNF441 SGPP1 ADAM21 UBA2 SOCS4 CHIC1 TMED7-TICAM2 ATP2B1 BDNF PKMP2 ATP13A3 H2AC13 CWC22 AC007919.18
